riboflavin biosynthetic process
Homo sapiens, Gene Ontology annotations

The chemical reactions and pathways resulting in the formation of riboflavin (vitamin B2), the precursor for the coenzymes flavin mononucleotide (FMN) and flavin adenine dinucleotide (FAD).

Identifier: GO:0009231
Synonyms: riboflavin anabolism; riboflavin biosynthesis; riboflavin formation; riboflavin synthesis; vitamin B2 biosynthesis; vitamin B2 biosynthetic process
Parent terms: is a riboflavin metabolic process; is a water-soluble vitamin biosynthetic process; is a flavin-containing compound biosynthetic process
Aspect: biological process
Evidence codes: IEA electronic annotation

Genes annotated directly (1):
- RFK (riboflavin kinase): involved in, IEA
